Gene set: Pentosuria
Species: Homo sapiens
Database: Harmonizome dataset DISEASES Text-mining Gene-Disease Association Evidence Scores 2025
Description: Pentosuria is an inborn error of metabolism which is characterized by the excretion of 1 to 4 g of the pentose L-xylulose in the urine per day. (Orphanet Rare Disease Ontology, Orphanet_2843)
Set type: disease
Association: gene-disease associations from automated text-mining of biomedical literature
Measurement: association by text-mining

Genes (25):
DCXR, HGD, XYLB, FCSK, CRYL1, UGT3A2, UGT3A1, AMT, HPD, PCBD1, ALX1, GK, SORD, UGT8, PGP, KHK, CYB5R1, H6PD, G6PD, GCK, PEX12, DNAJC12, OPLAH, AGXT2, HSD3B7
